cfa-miR-149
Canis lupus familiaris, miRDB v6.0

Method: targets predicted by MirTarget, scored from 50 to 100; a score above 80 is most likely real

Predicted targets, score 80 to 90 (42):
AGO1, APPL2, ARMC10, ATL3, CAV2, CCDC157, CCT3, CIMAP2, DDAH1, EXT1, FAM168A, FKBP1B, IFFO2, LIMD1, LRP10, MARCKSL1, MCRS1, MLC1, MRPL44, MTFP1, NHERF4, PDE4B, PIP4K2B, RAB37, RAB43,
REPS2, SCFD1, SIRT4, SLC38A3, SLC6A14, SMYD5, SNX18, SPEG, STRADB, TNFRSF19, TRAIP, UBFD1, VPS13B, WDR43, ZBTB2, ZNF346, ZSCAN20

Predicted targets, score 90 to 100 (8):
NCOA5, LMBR1L, CELA1, LOC102154687, KLHL23, SORT1, GPRC5C, TNKS

Transcript models since retired from RefSeq, score 80 or more (87):
XM_005617596, XM_536680, XM_014108962, XM_014116310, XM_545232, XM_005622432, XM_005619699, XM_005628348, XM_005620883, XM_005631743, XM_005632085, XM_005617603, XM_014119389, XM_005633529, XM_014108093, XM_014110889, XM_005617600, XM_014113376, XM_005636878, XM_535021, XM_014109672, XM_014113062, XM_005619701, XM_005641551, XM_005632522,
XM_547211, XM_005625657, XM_005622974, XM_005626346, XM_005619707, XM_005617597, XM_014110888, XM_005625956, XM_005617601, XM_014108460, XM_547907, XM_014119390, XM_546303, XM_540397, XM_855372, XM_014115819, XM_542298, XM_857973, XM_005615513, XM_005617898, XM_014107437, XM_014113704, XM_005640727, XM_005619703, XM_005633525,
XM_014117271, XM_847571, XM_005619704, XM_005617598, XM_014111703, XM_546499, XM_005619708, XM_005640420, XM_005621745, XM_856735, XM_014107814, XM_005617599, XM_005621412, XM_014121029, XM_014116355, XM_005636300, XM_005633526, XM_014110886, XM_005619706, XM_005641552, XM_014110887, XM_014120567, XM_005619700, XM_005627563, XM_014110156,
XM_005627795, XM_014108461, XM_848169, XM_014119392, XM_005633528, XM_014114763, XM_005617602, XM_005619705, XM_014116311, XM_005619702, XM_005632290, XM_014122621
